Organism: Danio rerio
Source: Gene Ontology annotations
Aspect: molecular function
Evidence codes: ISS sequence or structural similarity

Genes annotated directly (1):
- sdhb: enables, ISS

GO term: 3 iron, 4 sulfur cluster binding
Binding to a 3 iron, 4 sulfur (3Fe-4S) cluster; this cluster consists of three iron atoms, with the inorganic sulfur atoms found between the irons and acting as bridging ligands. It is essentially a 4Fe-4S cluster with one iron missing.
Identifier: GO:0051538
Synonyms: 3 Fe 4 S cluster binding; 3 iron, 4 sulphur cluster binding; 3Fe-4S cluster binding; iron-sulfur cluster 3Fe-4S binding; iron-sulphur cluster 3Fe-4S binding; triiron tetrasulfide cluster binding
Parent terms: is a iron-sulfur cluster binding
